Organism: Gallus gallus
Source: Gene Ontology annotations
Aspect: molecular function
Evidence codes: IEA electronic annotation; ISS sequence or structural similarity

Genes annotated directly (1):
- LRP1 (LDL receptor related protein 1): enables, IEA; ISS

GO term: alpha-2 macroglobulin receptor activity
Combining with alpha-2 macroglobulin and delivering alpha-2 macroglobulin into the cell via receptor-mediated endocytosis.
Identifier: GO:0016964
Parent terms: is a cargo receptor activity
